GO term: poly(A)-dependent snoRNA 3'-end processing
Species: Sus scrofa
Database: Gene Ontology annotations
Description: Any process involved in forming the mature 3' end of a snoRNA molecule linked to prior polyadenylation of the 3'-end of the precursor snoRNA.
Identifier: GO:0071051
Synonyms: polyadenylation-dependent snoRNA 3'-end processing
Parent terms: is a sno(s)RNA 3'-end processing
Aspect: biological process
Evidence codes: IBA biological aspect of ancestor; IEA electronic annotation

Genes annotated directly (1):
- PARN (poly(A)-specific ribonuclease): involved in, IEA

Genes annotated directly: involved in, IBA (4):
- EXOSC2 (exosome component 2)
- EXOSC3 (exosome component 3)
- EXOSC4 (exosome component 4)
- EXOSC6 (exosome component 6)
